GO term: membrane raft
Species: Escherichia coli K-12
Database: Gene Ontology annotations
Description: Any of the small (10-200 nm), heterogeneous, highly dynamic, sterol- and sphingolipid-enriched membrane domains that compartmentalize cellular processes. Small rafts can sometimes be stabilized to form larger platforms through protein-protein and protein-lipid interactions.
Identifier: GO:0045121
Synonyms: lipid raft
Parent terms: is a membrane microdomain
Aspect: cellular component
Evidence codes: EXP inferred from experiment; IEA electronic annotation

Genes annotated directly (1):
- yqiK (flotillin family inner membrane protein YqiK): located in, EXP PMID:20713508; IEA
